GO term: actin binding
Species: Caenorhabditis elegans
Database: Gene Ontology annotations
Description: Binding to monomeric or multimeric forms of actin, including actin filaments.
Identifier: GO:0003779
Parent terms: is a cytoskeletal protein binding
Child terms with annotated genes: actin monomer binding (9); actin filament binding (84)
Aspect: molecular function
Evidence codes: IBA biological aspect of ancestor; IEA electronic annotation; ISS sequence or structural similarity

Genes annotated directly (2):
- unc-78 (Actin-interacting protein 1): enables, IEA; ISS PMID:11257131
- anc-1 (Calponin-homology (CH) domain-containing protein;KASH domain-containing protein;Nuclear anchorage protein 1): enables, ISS PMID:12169658

Genes annotated directly: enables, IEA (33):
cap-2 clik-1 clik-3 cpn-1 cpn-2 cyk-1 daam-1 dbn-1 deb-1 F36F2.1 F53E2.2 F55A4.7 fhod-1 frl-1 frm-1 hipr-1 inft-2 pfn-1 pfn-2 pfn-3 T24B8.4 tag-243 tln-1 ttn-1 twf-2
unc-115 unc-70 viln-1 W02H5.2 wip-1 wsp-1 wve-1 Y50D7A.10

Genes annotated directly: enables, IEA; IBA (6):
cas-1, cas-2, erm-1, M04F3.5, nfm-1, pat-6

Genes annotated directly: enables, IBA (9):
alp-1, eps-8, maph-1.1, maph-1.2, maph-1.3, tmd-2, unc-94, vps-16, ZK1321.4

Further genes annotated to more specific terms (66):
add-1, add-2, aipl-1, ani-1, arx-1, arx-2, arx-4, arx-5, arx-6, atn-1, C18C4.7, cap-1, clik-2, cor-1, cpn-3, cpn-4, ctn-1, D2096.11, ehbp-1, F10G8.8, F39G3.3, F42H10.3, F54F2.7, fli-1, fln-1,
fln-2, fozi-1, frg-1, gsnl-1, hcp-2, hmp-1, hum-7, hum-8, ifas-1, ifas-2, ifas-3, inx-3, ipla-2, ipla-3, lev-11, M116.5, myo-1, myo-2, myo-3, myo-5, myo-6, nab-1, nlr-1, nmy-1, nmy-2,
nmy-3, pes-7, plst-1, pod-1, samp-1, sma-1, spc-1, spc-2, spe-15, tag-138, tag-273, tth-1, unc-53, unc-54, unc-87, unc-9
